lymphoma
Danio rerio, Alliance of Genome Resources disease annotations

A hematologic cancer that affects lymphocytes that reside in the lymphatic system and in blood-forming organs.

Identifier: DOID:0060058
Synonyms: germinoblastic sarcoma; germinoblastic sarcomas; germinoblastoma; germinoblastomas; lymphoid cancer; lymphomas
Parent terms: is a lymphatic system cancer; is a lymphoproliferative syndrome; is a hematologic cancer; is a Neoplasms by Histologic Type
Child terms with annotated genes: non-Hodgkin lymphoma (270); B-cell acute lymphoblastic leukemia (66); lymphoid leukemia (236); chronic lymphocytic leukemia (21); testicular lymphoma (1); central nervous system lymphoma (4); Hodgkin's lymphoma (14); gastrointestinal lymphoma (1)
Further genes annotated only to more specific terms: 349
Evidence codes: IEA electronic annotation

Associated genes (17):
- chd4a (chromodomain helicase DNA binding protein 4a): implicated via orthology, IEA based on CHD4 (Hsa)
- chd4b (chromodomain helicase DNA binding protein 4b): implicated via orthology, IEA based on CHD4 (Hsa)
- hmga1a (high mobility group AT-hook 1a): implicated via orthology, IEA based on Hmga1 (Mmu)
- hmga1b (high mobility group AT-hook 1b): implicated via orthology, IEA based on Hmga1 (Mmu)
- hsp70.1 (heat shock cognate 70-kd protein, tandem duplicate 1): implicated via orthology, IEA based on Hspa1b (Rno)
- hsp70.3 (heat shock cognate 70-kd protein, tandem duplicate 3): implicated via orthology, IEA based on Hspa1b (Rno)
- hsp70l (heat shock cognate 70-kd protein, like): implicated via orthology, IEA based on Hspa1b (Rno)
- hspa1b (heat shock protein family A (Hsp70) member 1B): implicated via orthology, IEA based on Hspa1b (Rno)
- mad1l1 (mitotic arrest deficient 1 like 1): implicated via orthology, IEA based on MAD1L1 (Hsa)
- malt1 (MALT paracaspase 1): implicated via orthology, IEA based on MALT1 (Hsa)
- pafah1b2 (platelet-activating factor acetylhydrolase 1b, catalytic subunit 2): implicated via orthology, IEA based on PAFAH1B2 (Hsa)
- psmb9a (proteasome 20S subunit beta 9a): implicated via orthology, IEA based on PSMB9 (Hsa)
- psmb9b (proteasome 20S subunit beta 9b): implicated via orthology, IEA based on PSMB9 (Hsa)
- rela (RELA proto-oncogene, NF-kB subunit a): implicated via orthology, IEA based on RELA (Hsa)
- stat5a (signal transducer and activator of transcription 5a): implicated via orthology, IEA based on STAT5B (Hsa)
- stat5b (signal transducer and activator of transcription 5b): implicated via orthology, IEA based on STAT5B (Hsa)
- ubiad1 (UbiA prenyltransferase domain containing 1): implicated via orthology, IEA based on heix (Dme)
